PMID18790648C10
Homo sapiens, Probes & Drugs

Targets (6):
- MMP8 (matrix metallopeptidase 8): biochemical pActivity 7.41
- MMP14 (matrix metallopeptidase 14): biochemical pActivity 6.8
- MMP9 (matrix metallopeptidase 9): biochemical pActivity 7.45
- MMP11 (matrix metallopeptidase 11): inhibitor; biochemical pActivity 6.64
- MMP2 (matrix metallopeptidase 2): biochemical pActivity 7.52
- MMP13 (matrix metallopeptidase 13): biochemical pActivity 7.8
